# ASF1A (anti-silencing function 1A histone chaperone)

Organism: Homo sapiens
Source: ChIP-Atlas target genes
Method: ChIP-seq peaks within 1 kb of the transcription start site, averaged over public experiments; at most 1,000 genes are listed

Genes ranked by mean peak score (1000):
MRPL45, SKP2, LMBRD2, S100A4, TARS1, PDCD6, CKS2, H4C12, NME1-NME2, NME1, ZNF286A, RPL27, PPP1R12C, RAD52, RPL37, SF3A3, SAXO1, RRAGA, PRDX1, BRIX1, ABCD3, VPS45, B3GAT3, PAPSS1, PCBP2,
SLC30A5, DDX41, ATP5MC2, CLUH, NUP42, PKD1, POLDIP3, USPL1, TLN1, HMGB1, CREB3, DKKL1, XRRA1, SPCS2, CSNK1A1, CCM2, PSMA1, RIMOC1, TESK1, SLC24A1, INTS14, ZNF223, NAGA, WDR74, RPS3A,
RAI14, INO80B, HTRA2, S100A2, EEF2K, TUFM, SH2B1, MVB12A, CGRRF1, ZBTB33, TREX1, ZNF225, WDR70, MED18, PIKFYVE, CCNT1, TOB1, H4C15, H4C14, ASB6, ALG10B, MARK2, UCHL5, RO60, HIBCH,
DHX8, WNT2B, H4C3, PTGER4, TADA1, H4C8, CTCF, TTLL12, EEF2KMT, MLF2, SRSF4, CCDC107, ARL17B, ARL17A, POT1, MTF2, MINDY2, UTP3, MYORG, MPC2, DCAF6, HBP1, AGGF1, PSMB6, CEP128,
TMCO6, NXF1, HAUS6, HAX1, MED31, COX14, C17orf100, WDFY2, LRIG2, AMACR, PPP4R3A, MRPL24, KIF2C, TTC33, SNAPC3, RPS13, APC, SF3B2, CACUL1, EIF3F, UNK, SPHK2, SCAF11, RPL18, PUM1,
NUP107, NDUFB6, GSPT1, DCP1A, DAP, CCNH, SSBP1, NEBL, CDK5RAP2, KIF22, RAB14, PHACTR4, PGAM1, KDM2A, INTS4, GSN, GORASP2, CEP120, SURF6, ZC3H10, TRIM28, OMA1, DAB1, RTN3, GPRC5A,
TIPRL, TENT4A, SRRM1, SECISBP2, CSTF1, AURKA, DNAJC25-GNG10, DNAJC25, CEP152, YTHDC2, NFX1, KATNBL1, H4C2, COX5A, WDR36, NDUFV1, ERCC4, AHCYL1, TRIB1, THAP12, PEX3, OCIAD1, MT1X, MMACHC, GVQW3,
DMWD, CD55, CCDC163, ADAT2, SCAMP3, RABGAP1L, NUF2, KDM1A, FBXO42, ZNG1E, ANO3, ZNF554, ZNF410, PTPN4, PPIL3, NIF3L1, TXNL4B, SCAND1, FHIP1A, DHX38, TMEM186, PPP1R18, PMM2, LIG4, ACBD4,
ABHD13, TXNDC11, TPM3, RAB6A, POLG, MZT1, BORA, TUSC1, SPEN, SNX17, NREP, LINS1, EIF2B4, CCAR1, ASB7, TDP2, LOC114841035, FKBP2, C5orf34, ACOT13, SREBF2, SMARCC1, PANK3, GALK2, COPS2,
TMUB2, TAF1D, S100A13, JAKMIP3, GTF2H2C_2, GTF2H2, CHTOP, BKGD, ZNF473, VRK3, SMU1, RPS7, OBI1, LSMEM1, LARS2, TBL1X, RBM15B, MORC3, HNRNPD, ELOC, EIF4H, CUL7, CELF1, ZNG1F, ZNG1C,
BCAS2, THEM4, SP4, EPRS1, DNAJC24, DCDC1, CDC73, CCDC59, ZNF658, RAB10, MRPL34, MAPT, DFFB, CEP104, ATG5, ACOT9, TBL3, RPL11, PURB, POLR2J3, MITD1, ANKRD28, ZFP91, TNFAIP1, SRFBP1,
SETD9, RPL15, RCAN1, NOXA1, NKIRAS1, MED11, LPXN, IFT20, GRPEL2, IFT38, RBM25, UBE2Q1, TARBP2, RPP14, PKN2, MRPS23, MBTPS2, HTD2, EEF1G, SLC25A11, RNF167, PSMD8, NAV2, MSTO1, GRWD1,
FAM185A, EIF4B, EIF3D, VPS18, PTCD2, MRPS27, LETM1, GUK1, GLIPR1L2, FBXL19, CCNT2, TSPAN17, THAP5, PTPN12, MAPRE2, HMGN3, GPBP1, FGF1, DNAJB9, DCLRE1B, AP4B1, INTS10, COX7A2, COX6A1, C1QBP,
SKIC3, RNF220, MAP2K1, LDHA, ARSK, AP1AR, USP48, USP36, TSKU, SNRPE, POC1A, PMM1, MRPL38, MFN2, DSTYK, CLTA, CDK11B, ATIC, RC3H2, PPP1R12B, POLD1, NADK2, ALG10, YARS1, TEAD1,
S100PBP, NNMT, MRPL17, MIA3, LAMP1, HSPA9, GABARAPL1, CPEB4, CDC25A, SPACA6, SKIC2, RFC2, PSMB7, NELFE, IMPA2, GMPPA, CARS2, ADPRHL1, UTP25, SRRT, MAN1B1, ICE1, HIF1A, ZNF764, MIER1,
KLHDC10, DNAI4, COMMD4, ZNF3, SEPTIN9, MRPL44, DIAPH1, CTH, COASY, CD274, TSC22D1, TP53RK, NPAS4, ARL4A, TMEM59, SRP9, NRL, LSM5, KIAA0930, INTS7, DTL, DCAF11, CLCF1, ADSS2, TBC1D23,
RAB5B, PPIP5K2, NIBAN2, NDUFC1, NAA15, KRAS, KIF21A, GIN1, FZD1, CDKN2B, ACTR1B, SKAP2, PPP1R8, PJA2, PHF1, OSTF1, NMRK1, GSR, TMEM170A, SMG1, SLC39A1, PRC1, PIP4K2B, OTUD6B, OSMR,
NKAP, LEPROT, LEPR, GNE, GALM, CREB3L4, CDC42, SMAD3, SHF, POLR3E, NCOA3, MUC1, METAP1, GTPBP3, GGCX, ERMP1, CALD1, ARNT, ANO8, PUM3, PTGS2, PDE4C, ELL, DRAM2, DNAJC11,
CTNNB1, CEPT1, CCDC174, CAVIN2, PEX39, ZNF575, ZBTB37, TRIP4, DYNLT4, TBC1D4, RSL24D1, RNF7, MRPL1, IFRD2, GTF2H2C, BTBD19, ATP5F1D, APTX, VPS26C, SPEF2, SNAP47, PPRC1, NAT10, JMJD4, HSPB8,
HRCT1, HIF1AN, EIF4A3, WASF1, UBE2D3, TMEM101, SGTA, RETSAT, OTULIN, MGAT5B, CDC40, ARRB2, VPS35L, TIMM10B, RANBP2, NDST1, MEGF8, LNPEP, KIFC1, KBTBD6, INTS9, ICE2, HMBOX1, EIF1, DNAJC16,
ARFIP2, SLC6A6, RBM48, PUF60, PICALM, PEX1, P3H1, SLC60A2, KHDRBS1, KCTD9, INTS12, HEXIM2, GSTCD, GBA1, EEPD1, ECI1, CDCA2, BTRC, ZNFX1, TSFM, TRIM24, TMEM209, THOC5, SLC25A19, SHISA5,
SH3BP4, NKIRAS2, NAA80, MKRN2, HYAL3, FANCG, FAF1, CREBL2, CDK4, ANKRD10, ZNF7, TGDS, SH2D3C, PHB1, PARP2, PAFAH2, HSDL2, HNRNPA3, ZBED11, ZNF497, USP8, UQCC1, TTC4, TRNAU1AP, TRIM35,
TOMM5, TIMMDC1, STK25, SERPINI1, RRAS, RAD23B, PTK2B, PNPLA8, PLEKHG4, PDCD10, MICOS13, MAP4K3, HSD11B1L, H4C4, DHDDS, DESI2, DDB2, VTA1, VKORC1, TRMT61B, TFE3, SUPT5H, RPS11, RAD23A, NMBR,
NCEH1, GID4, CAMLG, C19orf53, ATPAF2, YTHDF1, VMP1, STARD9, SSNA1, SLCO4A1, RPL24, PTRH2, PHF14, NUP54, NUP155, NEURL4, MRPS14, BLOC1S5, ANAPC2, UTP6, UBE4B, SERP1, RASSF9, PTPN1, POLR1F,
NABP1, MIEF1, KCTD6, ING4, GOLGA5, GDF5, EIF2A, DNAJC21, COG3, CEP250, ANKRD18A, UBAC1, SETDB1, SDHB, PPP6C, PPP2CA, OS9, NUDT9, NANS, FBXO4, EMC4, DFFA, CHD1, ARF4, WRAP53,
TP53, TIPARP, SURF4, STAT3, SCNM1, PTPN14, PPP1R3D, PCNX4, NIP7, NAA40, MED17, LYSMD1, GGPS1, FAM217B, ELF2, COG8, CNTRL, ARID4B, STAM2, SRSF11, SRSF10, SOCS7, SGO2, SF3B5, RNF139,
PRPF4, PIGF, MSANTD3, LRRC40, GPKOW, GET1-SH3BGR, GET1, GARS1, ELAC2, CRIPT, CDC26, BEGAIN, TNPO1, TMEM14C, THAP1, TFB2M, RPL23, RAB3GAP2, POLR3H, NOLC1, MC1R, MAPK7, KAT7, IREB2, HSPBP1,
GABPA, FAU, EIF3G, EGLN2, CPSF1, CNST, CLEC16A, CCT8, B9D1, ATP5PF, AQR, ALG6, UBR2, TOMM20, SETX, PRCC, NUP58, KCTD5, ESYT1, EMSY, COPS7A, CDK11A, CDIPT, BCL10, ZNF354A,
ZMPSTE24, VMA12, STRADA, SS18L2, SPATA6L, SLX1B, SLX1A, RMC1, POLDIP2, PLPP6, PHF12, NECAP2, MYBBP1A, MRPL2, KLC4, GPSM3, FBRS, CHD8, BOLA2B, BOLA2-SMG1P6, BOLA2, ATP5MC1, AAR2, ZNF354B, XPC,
TTC39B, TMA16, SLC25A25, SLC19A2, SEMA3C, PSMD3, NOP16, NBEAL2, NAIF1, LSM3, HIGD2A, CUTC, COX15, TBC1D31, SLC25A32, SIRT4, RALGAPB, PUS7L, PPP4R3B, PPM1G, POLN, PARVA, NOL3, MAPK1IP1L, IRAK4,
HAUS3, DCAF13, CRKL, CHMP5, CDKL5, CBFA2T2, BAG1, ALDH3A1, ZNF18, WDR6, TRAPPC3, TMEM115, TECR, STXBP3, SPTBN4, RUSC2, RBM27, MOB4, H4C9, GRPEL1, GPR180, GFER, GAREM1, GADD45A, RUMY3,
FAM3C, DNAJB1, CPA4, BRCA1, BLVRB, ZNF740, ZDHHC24, VPS4B, U2SURP, RPL12, PRRG2, PARS2, NOSIP, NOL6, MICU1, MED4, LRSAM1, LRRC47, H2BC4, H2AC6, FAM24B, ENDOG, DCT, CSAD, CIPC,
CCDC34, BASP1, AIP, ACTN3, ZMYM6, USP9X, USP31, RAB5IF, RAB1B, PTMA, PGD, PDE7B, PDCL3, NDUFB7, MYO9B, INTS5, IL1RAP, HILPDA, HAUS8, H2AC19, H2AC18, GNB2, METTL13, CDC27, C10orf88,
XYLB, WDR3, UGCG, TOGARAM1, RRM2B, NDUFA5, MYL6, LUC7L2, KLHL28, H2BC8, H2AC8, GPR137, GDAP2, FMC1-LUC7L2, FMC1, EEIG2, CSTF3, CLIC4, AURKAIP1, ZNF226, UTP11, UBA52, TMEM43, TMEM167B, RPL7A,
RMDN3, RBMS2, PRXL2B, MTRF1L, MESP1, MED22, MDN1, CTDSP1, CPT2, COX8A, CHCHD4, CELSR3, CCDC90B, ASCC3, ANGPTL2, ZNHIT6, TMEM106B, SCAF1, SART1, RPL38, RARS1, MTMR12, MFSD6, HYKK, FTSJ1,
ERCC5, ENOX2, DUSP12, DTD2, CCDC77, CALCOCO1, C2orf69, ZCCHC8, USP40, TRMT2A, TMEM69, SNX3, SERTAD3, RANBP1, PTPN23, PIBF1, PFAS, ITPR1, INKA2, GPBP1L1, GPATCH8, FBXW7, DMAP1, DIS3, DDX20,
COMMD2, UQCC4, ZNF668, ZNF646, USP19, UQCRQ, TMTC3, TFDP1, SLITRK5, SLC33A1, MRPS15, MEN1, MBNL2, KDM3B, GDF9, ESCO2, DGAT1, CLP1, CEP290, CAVIN1, BORCS7, ATL3, ATG101, ARGLU1, AP3B1,
ZNF451, ZC3H15, TAOK1, SDAD1, RRP15, PLEKHF2, NUDC, LSG1, G3BP2, CCDC80, ANXA2R, RPL13A, PTP4A1, PSMD11, PSMB2, PRKRA, PJVK, PHB2, MED26, MDC1, MBD2, LRRC8A, KYAT1, EIF1B, DARS1,
COPB2, COA3, CNTD1, ATF3, ANO10, ZNF785, WDR81, TMBIM1, SYNRG, SEC13, RNASEH1, NDST2, MT2A, LIPA, LARP1, IARS1, GTSE1, GTPBP10, GM2A, FRG1, DNM1L, ODAD1, ASCC1, ANAPC16, ZNF510,
TM2D2, SH3RF2, RIC1, PAK1, NAPA, MRPL19, MIB2, MCCC1, LRRC37A3, IP6K2, CXXC1, CNOT10, CARM1, ANKRD46, ADAM9, ADAM17, UBL7, TMEM52, RPL27A, RND3, PSMD9, PSMD12, POLD3, PHF23, LOC100287896
